Organism: Homo sapiens
Source: Enrichr library Rare Diseases AutoRIF ARCHS4 Predictions
Set type: genes associated with a disease
Resource: https://amp.pharm.mssm.edu/geneshot/

Genes (200):
ABCD1, ABHD12, ABR, ACADVL, ACP2, ACP5, ACSL1, ADIPOR2, AGPAT3, AKT1S1, ALDH2, ALDH4A1, AMPD3, ANAPC2, ANXA11, AP1B1, APH1A, APOC1, APOE, ARAP1, ARHGAP31, ARHGEF10L, ARHGEF11, ARHGEF2, ARL8A,
ATRN, ATXN7L3, BCL3, BOK, C1QA, C1QC, C2, C4A, CAPG, CAPNS1, CCR5, CD14, CD68, CD81, CEBPB, CERS2, CH507-9B2.1, CHMP4B, CLCN7, CLPTM1, CLUH, CORO1B, CREG1, CSF1R, CST3,
CTSA, CTSB, CTSD, CTSH, CTSZ, CXCL16, CYFIP1, CYP27A1, DNAJB2, DNAJC5, DNM2, DPP7, EHD1, EMILIN2, EPHX1, ESRRA, FCGRT, FLVCR2, FTL, FURIN, GAA, GAK, GJB1, GLUD1, GM2A,
GNB2, GNS, GPR84, GRAMD1A, GRAMD4, GRINA, GRN, GSN, H6PD, HEXB, HS1BP3, ICAM1, IFI30, IL13RA1, ILRUN, INF2, INSIG1, ISY1-RAB43, ITPK1, KCNQ1, KIAA0930, LAMP1, LAP3, LDHD, LILRB4,
LRP1, MAN2B1, MAOB, MAP3K11, MAPKAPK2, METRNL, MGAT1, MGAT4B, MINK1, MMP19, MOGS, MSC, MYO9B, NACC2, NAGLU, NECTIN2, NFE2L1, NFKB2, NINJ1, NR1H3, NUCB1, OGDH, OGFR, OSGIN1, PACSIN2,
PC, PCK2, PDXK, PFKFB3, PI4K2A, PIM3, PLAUR, PLD3, PLEKHM2, PLEKHO2, PLXNB2, PLXND1, PNPLA6, POR, PPARD, PPP1R12C, PRKCD, PSAP, RAB20, RAB35, RAB5C, RAB7B, RALGDS, RAPGEF1, RASSF4,
RNF19B, RNH1, RXRA, SBNO2, SCAF1, SDF4, SELENOP, SIGLEC1, SIRPA, SLC15A3, SLC38A10, SLC4A2, SLC66A2, SLCO2B1, SMG5, SPHK1, SPSB1, SQOR, SQSTM1, SRC, STAB1, TAOK2, TBC1D9B, TFE3, TGOLN2,
TICAM1, TJP2, TMBIM1, TMEM127, TMEM259, TMEM63B, TMT1A, TNIP1, TNS3, TOLLIP, TOM1, TPCN1, TPP1, TRIM25, TRIP10, TYMP, UNC93B1, UPF1, USF2, VSIG4, WBP2, WDR81, ZC3H12A, ZDHHC5, ZSWIM8

Gene list: Adrenoleukodystrophy X-linked
